# plasma membrane bounded cell projection organization

Organism: Xenopus laevis
Source: Gene Ontology annotations
Aspect: biological process
Evidence codes: IEA electronic annotation

A process that is carried out at the cellular level which results in the assembly, arrangement of constituent parts, or disassembly of a plasma membrane bounded prolongation or process extending from a cell, e.g. a cilium or axon.

Genes annotated directly: acts upstream of or within, IEA (4):
- celsr2.L (cadherin EGF LAG seven-pass G-type receptor 2 L homeolog)
- fat4.L (FAT atypical cadherin 4 L homeolog)
- fat4.S (FAT atypical cadherin 4 S homeolog)
- notch3.L (notch 3 L homeolog)

Further genes annotated to more specific terms (171):
l1cam.S, ift81.S, cep41.S, ncdn.S, slit2.S, bmp7.L, tpx2.L, foxj1.S, draxin.S, tmem67.S, tekt1.S, wdpcp.L, cfap46.L, cfap20.S, kif3b.L, cep70.L, cdk5.L, septin2.S, abitram.S, spast.L, cep78.L, odad4.L, XB5969698.L, dync2i1.S, cfap53.L,
dnaaf2.L, nphp3.L, septin7.L, zpr1.L, hyls1.S, cfap44.L, rabl2b.L, dnaaf3.L, septin2.L, dvl2.L, tekt2.S, daw1.S, cep41.L, kif3c.L, camsap3.L, ccdc39.L, rsph6a.L, bbof1.L, intu.S, dnaaf19.L, arl3.S, ift122.L, dync2i1.L, pcm1.L, dcx.S,
nrp2.L, nrp1.L, foxb1.S, dcc.S, dvl3.L, flrt3.S, foxj1.2.L, iqcb1.L, nyap1.L, llph.S, app.L, zmynd10.L, notch1.S, cav1.L, mcidas.S, poc1a.L, ift140.L, sema3a.L, robo1.S, rabl2b.S, gdnf.L, rfx2.L, ephb1.S, dnah3.S, impact.L,
drc1.L, ift70a.S, spef1.S, rttn.S, yif1b.L, bbs2.S, p2rx7.L, nrp2.S, tbc1d31.L, lhx9.S, wdr35.S, ccno.L, plxna4.L, b9d2.L, bbs1.L, wdr19.L, bcan.S, cep126.L, rara.S, cep131.L, dnaaf8.L, plxna3.L, ctnna2.L, gsn.L, macir.L,
pak1.S, dync2li1.S, ccno.S, b9d1.L, tekt2.L, draxin.L, pierce1.S, dnaaf10.L, ift172.L, robo1.L, cfap126.L, trappc14.L, lamb4.L, ift74.S, foxj1.L, tekt3.L, fto.L, cep89.L, camsap1.S, tmem237.L, tekt3.S, dnah12.L, catip.L, fbf1.L, clxn.S,
ttc8.L, dnali1.S, dvl1.S, txndc15.L, plxna4.S, dclk1.S, cibar1.L, camsap2.S, camsap2.L, armc9.L, odad3.L, dzip1l.S, kif3b.S, dvl1.L, dnaaf6.L, e2f4.S, gsn.S, lhx1.L, dcx.L, cibar2.L, dvl3.S, mkks.L, ift46.S, poc1b.L, dzip1.L,
rfx2.S, cibar1.S, rsph9.L, dzip1l.L, bbs7.L, bmp7.S, wdr11.L, dcc.L, ift43.L, sema3a.S, spast.S, dnaaf11.L, drc2.S, cep20.L, kif3c.S, rab5a.L, tekt1.L, kif19.S, ift81.L, ift74.L, ift25.L

Identifier: GO:0120036
Parent terms: is a cell projection organization
Child terms with annotated genes: neuron projection development (45); cilium organization (125); lamellipodium organization (2); neuron projection organization (1); plasma membrane bounded cell projection assembly (113)
